# Keratopathy

Organism: Homo sapiens
Source: Harmonizome dataset DISEASES Text-mining Gene-Disease Association Evidence Scores 2025
Set type: disease
Association: gene-disease associations from automated text-mining of biomedical literature
Measurement: association by text-mining

Genes (266):
PAX6, NGF, TAC1, KRT12, LACRT, KRT3, CTSF, TMSB4X, IGF1, CD38, KERA, EGF, FN1, GPRC5D, ELP4, IL1B, IL6, AIRE, HEYL, CNTF, OGFR, DCDC1, MMP9, INS, TNF,
TGFB1, TNFRSF17, PENK, FOLR1, TSHR, SLAMF7, AKR1B1, FCRL5, MMP10, FOXC1, NID1, CXCL8, IL1A, PITX2, ALB, LOXL1, FGF7, LCN1, HGD, LUM, LTF, CTNS, CD4, TACR1, TGFBI,
ADH7, PRR4, IFNG, HPD, BDNF, IL10, FGF2, EGFR, MUC5AC, GDNF, ALDH3A1, VIP, MYOM2, AKT1, IL17A, CEP70, CEL, DCN, IGF1R, HGF, KIF21A, SPINK7, SLC4A11, ICAM1, IL2,
TNFSF13B, CDS1, UBIAD1, XPO1, IFNA2, FOXE3, TRIM44, WT1, TJP1, IMMP1L, CYP1B1, LYZL1, KRT15, DNAJC24, MET, NTF3, MMP2, MUC16, FGF3, TUBB3, FGF10, TACSTD2, NPY, PITX3, CD8A,
FGF16, SDC1, FGF4, FGF22, SIRT1, FGF6, FGF20, FGF8, FGF17, FGF9, FGF5, FGF18, SCGB1D1, GJA1, CD19, NTRK1, OPRPN, CASP1, PIK3CG, MUC4, FOXD3, PIK3CB, PIK3CD, ELN, LYZ,
IFNA1, VEGFB, PIK3CA, THY1, IL4, VEGFD, GAPDH, KRT13, CCL2, VEGFC, IL5, PHOX2A, TRPM8, MMP3, TGFB3, TGFB2, ABCG2, PXDN, IL18, CRBN, NFKB1, NLRP3, CCL5, ACTB, STRA6,
SLAMF1, PATE2, TLR4, VSX1, SEMA7A, TP53, MANF, KDR, PTPRC, FLT4, PXDNL, VSX2, G6PD, FLT1, MAB21L1, GSDMD, PATE4, IL13, TRPV1, BGN, GLA, CD34, MTOR, MSLN, BCL2,
CRP, CPAMD8, PRDM12, WNT7A, MBTPS2, RNASE3, ARPC4, ERBB2, SLC38A8, PBK, MMP8, PECAM1, NTF4, FGFR2, JUN, NGFR, NOX4, THBS1, TGM1, COL8A2, AAAS, TKTL2, ITGA3, CD274, CASP3,
MUC1, CA6, NID2, KRT19, POMC, GSN, IGFBP3, PLAU, TKT, RGN, AQP5, CCL3, HBEGF, ITGAM, FGF1, DR1, DSG1, OTX2, CLU, ALDH1A1, MAPK3, TKTL1, EDA, GJA8, TNFRSF4,
PRF1, NECTIN4, CXCL10, SLC4A4, AZGP1, TNFRSF9, CSF2, RDH10, B2M, ACE, DNMBP, TIMP1, CD40, CD86, TG, PIK3C3, PIP, PPARA, COL18A1, FGFR3, SEMA3A, CD200, IL16, LGR4, CTNNB1,
TRPA1, CD80, PIGR, IKZF1, RPE65, CD74, GPT, GPHA2, RNASE7, SP100, TTLL5, LYVE1, TAT, POLR2A, PTGS2, FBN1
